# protein peptidyl-prolyl isomerization (GO:0000413)

Organism: Caenorhabditis elegans
Source: WormEnrichr library Coexpression Predicted GO Biological Process 2018
Set type: genes predicted for the term from their co-expression with genes already linked to it

Genes (170):
taf-4, snr-7, taf-13, elof-1, F33H2.3, F54E7.9, cwc-15, W09G3.8, sec-22, rnp-7, tomm-20, ubc-12, lnp-1, rnp-2, emg-1, ung-1, ccdc-55, Y48A6B.3, rfc-2, rpa-2, kbp-2, gna-1, aps-1, hlh-2, copz-1,
pmlr-1, swan-1, dxbp-1, apc-11, rsp-5, F29A7.6, baf-1, rfc-3, tsen-2, sas-6, pole-4, sec-61.G, mrps-16, mag-1, arch-1, pqbp-1.1, rnp-4, arx-5, sam-4, tipn-1, rsp-4, Y57E12AL.6, tmed-4, snr-1, set-1,
snr-2, vhl-1, spcs-1, phip-1, JC8.4, cks-1, memb-1, dlc-1, pfd-1, smo-1, repo-1, hrpa-1, hel-1, gfl-1, cup-2, cav-1, rnp-3, mdt-19, rsp-2, popl-4, sftb-6, rsp-1, cpsf-4, his-72, mrg-1,
rsp-8, cyn-13, rsp-6, lsm-4, F10E7.5, taf-10, lsm-3, cfim-1, mig-2, rpb-4, snr-3, rbx-1, aps-2, snu-13, lsm-1, mog-3, F53E10.6, csc-1, rpb-7, top-1, knl-3, mog-2, vps-28, prp-40, bub-3,
blos-1, cpf-2, lgg-3, spt-4, uaf-2, lin-37, mdt-10, cir-1, dss-1, skp-1, garr-1, ubl-5, hpl-2, pfd-5, sut-6, immp-1, vps-2, hmg-1.1, asg-1, hsb-1, arx-7, snr-4, wdr-46, snr-6, djr-1.1,
ran-1, ssup-72, sftb-2, spcs-2, bra-1, mcm-10, cox-5A, dpy-30, B0336.13, fndc-1, mis-12, chaf-1, sec-61.B, thk-1, lgg-1, emr-1, eme-1, snfc-5, cdl-1, emc-6, sel-9, ubc-18, acin-1, sex-1, ZK512.4,
crn-1, bud-31, lsm-6, arv-1, snr-5, isy-1, dad-1, ife-2, F22B5.10, psf-2, snrp-3, F37F2.2, cec-4, csn-5, F49C12.11, kbp-1, lsm-5, F26D11.1, bir-1, frg-1
